GO term: barbed-end actin filament capping
Species: Gallus gallus
Database: Gene Ontology annotations
Description: The binding of a protein or protein complex to the barbed (or plus) end of an actin filament, thus preventing the addition, exchange or removal of further actin subunits.
Identifier: GO:0051016
Synonyms: barbed-end actin capping activity; barbed-end F-actin capping activity; plus-end actin filament capping activity; plus-end F-actin capping activity
Parent terms: is a actin filament capping
Aspect: biological process
Evidence codes: IBA biological aspect of ancestor; IEA electronic annotation; NAS non-traceable author statement

Genes annotated directly (4):
- ADD2 (adducin 2): involved in, IBA; IEA
- GSN (gelsolin): involved in, IBA; IEA
- HSPB1 (heat shock protein family B (small) member 1): involved in, NAS PMID:2071672
- VIL1 (villin 1): involved in, IBA; IEA

Genes annotated directly: involved in, IBA (8):
- VILL (villin like)
- ADD3 (adducin 3 (gamma))
- ADD1 (adducin 1)
- FLII (FLII, actin remodeling protein)
- TWF2 (twinfilin actin binding protein 2)
- SCIN (scinderin)
- SVIL (supervillin)
- CAPG (capping actin protein, gelsolin like)

Genes annotated directly: involved in, IEA; IBA (4):
CAPZA1, CAPZA2, CAPZA3, CAPZB
